Organism: Sus scrofa
Source: Gene Ontology annotations
Aspect: biological process
Evidence codes: IEA electronic annotation

Genes annotated directly (1):
- CER1 (cerberus 1, DAN family BMP antagonist): involved in, IEA

GO term: negative regulation of mesoderm development
Any process that stops, prevents or reduces the frequency, rate or extent of mesoderm development.
Identifier: GO:2000381
Parent terms: is a negative regulation of developmental process; is a regulation of mesoderm development
Regulates: negatively regulates mesoderm development
